neuronal ribonucleoprotein granule
Homo sapiens, Gene Ontology annotations

A ribonucleoprotein complex that is found in the cytoplasm of axons and dendrites, and transports translationally silenced mRNAs to dendritic synapses, where they are released and translated in response to specific exogenous stimuli.

Identifier: GO:0071598
Synonyms: neuronal RNP granule
Parent terms: is a cytoplasmic ribonucleoprotein granule; part of neuron projection cytoplasm
Aspect: cellular component
Evidence codes: IBA biological aspect of ancestor; IDA direct assay; IEA electronic annotation; ISS sequence or structural similarity

Genes annotated directly (6):
- HNRNPAB (heterogeneous nuclear ribonucleoprotein A/B): located in, IEA
- EIF4EBP2 (eukaryotic translation initiation factor 4E binding protein 2): is active in, IDA PMID:30765518
- FMR1 (fragile X messenger ribonucleoprotein 1): is active in, IDA PMID:30765518 | located in, ISS; IEA
- PQBP1 (polyglutamine binding protein 1): located in, IEA
- UHMK1 (U2AF homology motif kinase 1): is active in, IBA | located in, ISS; IEA
- ARC (activity regulated cytoskeleton associated protein): is active in, IBA; IEA
